# Littoral cell angioma of the spleen

Organism: Homo sapiens
Source: Enrichr library Rare Diseases AutoRIF Gene Lists
Set type: genes associated with a disease
Resource: https://amp.pharm.mssm.edu/geneshot/

Genes (15):
UBC ERG ETV5 LMO2 CD34 GAL TNF BAD CD163 CD68 RAN CD4 WT1 POLE LCT
